# Decaprenyl diphosphate synthase complex

Organism: Homo sapiens
Source: Enrichr library Jensen COMPARTMENTS
Set type: proteins located in a subcellular compartment
Resource: http://compartments.jensenlab.org/

Genes (9):
- COQ9 (coenzyme Q9)
- CASC3 (CASC3 exon junction complex subunit)
- COQ8A (coenzyme Q8A)
- FDPS (farnesyl diphosphate synthase)
- KLHL27 (kelch like family member 27)
- PDSS1 (decaprenyl diphosphate synthase subunit 1)
- ZKSCAN5 (zinc finger with KRAB and SCAN domains 5)
- PDSS2 (decaprenyl diphosphate synthase subunit 2)
- COQ2 (coenzyme Q2, polyprenyltransferase)
